Phoebastria nigripes: curated Gene Ontology annotations
Source: UniProt-GOA
Evidence codes: ISS sequence or structural similarity

nuclear receptor activity (molecular function, GO:0004879)
- AhR1 (Aryl hydrocarbon receptor): enables, ISS

positive regulation of DNA-templated transcription (biological process, GO:0045893)
- AhR1: involved in, ISS

response to xenobiotic stimulus (biological process, GO:0009410)
- AhR1: involved in, ISS

cytoplasm (cellular component, GO:0005737)
- AhR1: located in, ISS

nucleus (cellular component, GO:0005634)
- AhR1: located in, ISS
